Organism: Homo sapiens
Source: Harmonizome
Protein domains predicted for gene products based on sequence similarity to known domain signatures

Serine/arginine-rich splicing factor 1: SRSF1
T-cell surface glycoprotein CD5: CD5
Dihydropteroate synthase-like: MTR
Phosphofructokinase: PFKL, PFKM, PFKP
VWA N-terminal: CACHD1, CACNA2D1, CACNA2D2, CACNA2D3, CACNA2D4
N-acetyltransferase ESCO, acetyl-transferase domain: ESCO1, ESCO2
Centrosome and spindle pole associated protein 1: CSPP1
Domain of unknown function DUF4174: CCDC80, SRPX, SRPX2
SWI/SNF-like complex subunit BAF250/Osa: ARID1A, ARID1B
Signal-induced proliferation-associated 1-like protein, C-terminal: SIPA1L1, SIPA1L2, SIPA1L3
Cholecystokinin like: CCK
Coenzyme A transferase active site: OXCT1, OXCT2
ATP:guanido phosphotransferase: CKB, CKM, CKMT1B, CKMT2
Actin-like protein 6A: ACTL6A
Phosphoribosylglycinamide synthetase, C-domain: GART
Tyrosine-protein kinase, receptor ROR: ROR1, ROR2
Eukaryotic translation initiation factor 3 subunit K: EIF3K
FAM175 family, BRCA1-A complex, Abraxas subunit: ABRAXAS1
Pyruvate kinase, beta-barrel insert domain: PKLR, PKM
Glypican, conserved site: GPC1, GPC2, GPC3, GPC4, GPC5, GPC6
Methyltransferase-like: METTL2A, METTL2B, METTL6
Acylphosphatase-like domain: ACYP1, ACYP2
Gamma-aminobutyric-acid A receptor, alpha subunit: GABRA1, GABRA2, GABRA3, GABRA4, GABRA5, GABRA6
Phosphomannose isomerase, type I, conserved site: MPI
DNA topoisomerase, type IA, central region, subdomain 2: TOP3A, TOP3B
Transmembrane protein 43 family: TMEM43
Peptidase S9, serine active site: APEH, DPP4, FAP, PREP
Cyclin-dependent kinase inhibitor 1, vertebrate: CDKN1A
Pex, N-terminal: PEX10, PEX12, PEX2
COP9 signalosome complex subunit 7b: COPS7B

Collection: InterPro Predicted Protein Domain Annotations
